Pathway Commons Protein-Protein Interactions
Organism: Homo sapiens
Source: Harmonizome
Protein-protein interactions from low-throughput or high-throughput studies aggregated by Pathway Commons from the following databases: Reactome, NCI Pathways, PhosphoSite, HumanCyc, HPRD, PANTHER, DIP, BioGRID, IntAct, BIND, Transfac, MiRTarBase, Drugbank, Recon X, Comparative Toxicogenomics Database, and KEGG

CUL2 (TMCC3; transmembrane and coiled-coil domain family 3.  (NCBI Entrez Gene Database, 57458))
LIG4, NRF1 (CCDC176; coiled-coil domain containing 176.  (NCBI Entrez Gene Database, 80127))
NRF1, UBC (PSTK; phosphoseryl-tRNA kinase.  (NCBI Entrez Gene Database, 118672))
APP, CUL3, NARS1, NRF1, UBC, ZC3H14 (LRRC42; leucine rich repeat containing 42.  (NCBI Entrez Gene Database, 115353))
EGR2, UBC (RIMKLB; ribosomal modification protein rimK-like family member B.  (NCBI Entrez Gene Database, 57494))
CTNNA1, ELAVL1 (FAM84B; family with sequence similarity 84, member B.  (NCBI Entrez Gene Database, 157638))
HNF4A, UBC (TTC26; tetratricopeptide repeat domain 26.  (NCBI Entrez Gene Database, 79989))
UBC (SPINK13; serine peptidase inhibitor, Kazal type 13 (putative).  (NCBI Entrez Gene Database, 153218))
CCDC85B, LURAP1, TEX9 (CCDC112; coiled-coil domain containing 112.  (NCBI Entrez Gene Database, 153733))
B3GNT2, UBC (TMEM246; transmembrane protein 246.  (NCBI Entrez Gene Database, 84302))
HNF4A, MAPK6, NRF1, UBC (DNAJC28; DnaJ (Hsp40) homolog, subfamily C, member 28.  (NCBI Entrez Gene Database, 54943))
PAXIP1 (SPATA18; spermatogenesis associated 18.  (NCBI Entrez Gene Database, 132671))
BAG3, LMNA, LMNB1, SIRT7, UBC (URB2; URB2 ribosome biogenesis 2 homolog (S. cerevisiae).  (NCBI Entrez Gene Database, 9816))
COPB1, PHF5A (FOXB1; forkhead box B1.  (NCBI Entrez Gene Database, 27023))
AURKB, BIRC5, CDCA8, ELAVL1, KIF20A, SPAST (GAS2L3; growth arrest-specific 2 like 3.  (NCBI Entrez Gene Database, 283431))
APP, HNF4A, REEP5, UBC (LETMD1; LETM1 domain containing 1. This gene encodes a mitochondrial outer membrane protein. It has a potential role in tumorigenesis, which may result from negative regulation of the p53 tumor suppressor gene. Alternatively spliced transcript variants have been noted for this gene. [provided by RefSeq, Aug 2011] (NCBI Entrez Gene Database, 25875))
NRF1 (TMEM91; transmembrane protein 91.  (NCBI Entrez Gene Database, 641649))
CXADR, HIBCH, NEDD8, SUMO1, UBC (ACOT1; acyl-CoA thioesterase 1.  (NCBI Entrez Gene Database, 641371))
MMP10 (CTRB2; chymotrypsinogen B2.  (NCBI Entrez Gene Database, 440387))
GSR, TERF1, TERF2, TERF2IP (OCM2; oncomodulin 2. This gene is similar to the oncomodulin gene, a high-affinity calcium ion-binding protein that belongs to the superfamily of calmodulin proteins, also known as the EF-hand proteins. [provided by RefSeq, Jul 2008] (NCBI Entrez Gene Database, 4951))
NRF1, UBC (PPDPF; pancreatic progenitor cell differentiation and proliferation factor.  (NCBI Entrez Gene Database, 79144))
UBC (PTCD2; pentatricopeptide repeat domain 2.  (NCBI Entrez Gene Database, 79810))
RPL8, SEZ6, SUMO2 (CHDH; choline dehydrogenase. The protein encoded by this gene is a choline dehydrogenase that localizes to the mitochondrion. Variations in this gene can affect susceptibility to choline deficiency. A few transcript variants have been found for this gene, but the full-length nature of only one has been characterized to date. [provided by RefSeq, Dec 2010] (NCBI Entrez Gene Database, 55349))
NRF1 (LRRC27; leucine rich repeat containing 27.  (NCBI Entrez Gene Database, 80313))
UBC (ZNF695; zinc finger protein 695.  (NCBI Entrez Gene Database, 57116))
ESR1, UBC, VCP (ARFGAP2; ADP-ribosylation factor GTPase activating protein 2.  (NCBI Entrez Gene Database, 84364))
APP (PARP15; poly (ADP-ribose) polymerase family, member 15. PARP15 is a macrodomain-containing transcriptional repressor with poly(ADP-ribose) polymerase activity (Aguiar et al., 2005 [PubMed 16061477]).[supplied by OMIM, May 2008] (NCBI Entrez Gene Database, 165631))
APP, EGFR, HTT (DNAJC4; DnaJ (Hsp40) homolog, subfamily C, member 4.  (NCBI Entrez Gene Database, 3338))
CDC37, SMAD9 (ZNF587; zinc finger protein 587.  (NCBI Entrez Gene Database, 84914))
MAPKAPK2, UBC (RCSD1; RCSD domain containing 1.  (NCBI Entrez Gene Database, 92241))
